GHDC (Homo sapiens): relations recorded in curated interaction databases

GHDC interacts with AAR2 (IntAct/BioGRID) [PMID 26186194, 28514442, 28561026, 33961781]; ADIPOR2 (BioGRID) [PMID 35993436]; ATG2A (IntAct) [PMID 31412244]; ATG9A (IntAct/BioGRID) [PMID 28514442, 33961781]; ATP2B2 (IntAct/BioGRID) [PMID 28514442, 33961781]; ATP5MC3 (IntAct/BioGRID) [PMID 28514442, 33961781]; C3orf52 (BioGRID) [PMID 33961781]; CD3E (IntAct/BioGRID) [PMID 26186194, 28514442, 33961781]; CD63 (BioGRID) [PMID 33961781]; CFTR (IntAct) [PMID 36012204]; CHRNA3 (IntAct/BioGRID) [PMID 28514442, 33961781]; CHRNA4 (BioGRID) [PMID 33961781]; CHRNA9 (IntAct/BioGRID) [PMID 26186194, 28514442, 33961781]; CHRNB1 (BioGRID) [PMID 33961781]; CIT (BioGRID) [PMID 31586073]; CNGA3 (IntAct/BioGRID) [PMID 28514442]; CNGA4 (BioGRID) [PMID 33961781]; CXCR3 (IntAct) [PMID 26617989]; CXCR5 (IntAct) [PMID 26617989]; ENTREP1 (IntAct/BioGRID) [PMID 26186194, 28514442, 33961781]; GPR182 (BioGRID) [PMID 33961781]; H2AP (BioGRID) [PMID 33961781]; HCST (BioGRID) [PMID 33961781]; IGHM (BioGRID) [PMID 33961781]; IL22RA1 (BioGRID) [PMID 33961781].
GHDC interacts with KCNA2 (BioGRID) [PMID 33961781]; KCNA5 (IntAct/BioGRID) [PMID 28514442, 33961781]; KCNK16 (IntAct/BioGRID) [PMID 26186194, 28514442, 33961781]; LMBR1L (BioGRID) [PMID 31073040]; LRP8 (IntAct/BioGRID) [PMID 26496610]; MARCHF4 (BioGRID) [PMID 33961781]; MS4A15 (BioGRID) [PMID 33961781]; MTDH (BioGRID) [PMID 22199357]; NIPAL1 (BioGRID) [PMID 33961781]; NKAIN1 (BioGRID) [PMID 33961781]; NPC1 (BioGRID) [PMID 33144569]; OR2A25 (BioGRID) [PMID 33961781]; PACC1 (IntAct/BioGRID) [PMID 28514442]; PCDHA3 (IntAct/BioGRID) [PMID 28514442]; PCDHAC2 (IntAct/BioGRID) [PMID 28514442]; PCDHGB4 (IntAct/BioGRID) [PMID 28514442]; PCDHGB5 (BioGRID) [PMID 33961781]; PIGH (BioGRID) [PMID 33961781]; PLEKHA4 (BioGRID) [PMID 31091453]; POPDC2 (BioGRID) [PMID 26186194]; PRKN (BioGRID) [PMID 35256949, 35509820]; RNF4 (BioGRID) [PMID 29180619]; RPN2 (BioGRID) [PMID 36168628]; RXFP1 (BioGRID) [PMID 33961781]; SCAP (BioGRID) [PMID 33961781].
GHDC interacts with SEC11C (IntAct/BioGRID) [PMID 28514442, 33961781]; SEC62 (BioGRID) [PMID 33961781]; SIDT2 (BioGRID) [PMID 33961781]; SLC22A15 (BioGRID) [PMID 33961781]; SLC4A8 (IntAct/BioGRID) [PMID 28514442, 33961781]; SRPRB (IntAct/BioGRID) [PMID 26186194, 28514442]; TMEM169 (BioGRID) [PMID 33961781]; TRIM25 (BioGRID) [PMID 29117863]; TRIM67 (BioGRID) [PMID 36215168]; TSPAN10 (BioGRID) [PMID 33961781]; TSPAN15 (BioGRID) [PMID 33961781]; TSPAN17 (IntAct/BioGRID) [PMID 26186194, 28514442, 33961781]; TSPAN5 (IntAct/BioGRID) [PMID 26186194, 28514442]; TSPAN6 (BioGRID) [PMID 33961781]; TTYH1 (BioGRID) [PMID 33961781]; UBQLN1 (BioGRID) [PMID 33277362]; ZDHHC12 (BioGRID) [PMID 33961781].